Organism: Caenorhabditis elegans
Source: WormBase phenotype annotations

Genes whose perturbation gives this phenotype (7):
- dnc-1 (Dynactin subunit 1;Dynein associated protein domain-containing protein): (RNAi) WBPaper00003225
- air-1 (Aurora kinase): (RNAi) WBPaper00003325
- npp-12 (BIG2 domain-containing protein): (RNAi) WBPaper00006126
- npp-8 (Nucleoporin Nup133/Nup155-like C-terminal domain-containing protein;Nucleoporin Nup133/Nup155-like N-terminal domain-containing protein;Nucleoporin_N domain-containing protein): (RNAi) WBPaper00026834; (RNAi) WBPaper00032497
- dnc-2 (putative dynactin subunit 2): (RNAi) WBPaper00003225
- npp-19 (Nucleoporin NUP35): (RNAi) WBPaper00032497
- mel-28 (Protein mel-28): (RNAi) WBPaper00028457

Further genes annotated to more specific terms (181):
lis-1 paa-1 npp-9 nxt-1 pcn-1 sqv-6 attf-2 cyb-2.2 cyk-3 mesp-1 mcm-5 pold-1 mtr-4 snr-6 fbxa-6 npp-1 rfc-4 zen-4 adsl-1 ran-2 let-99 smc-4 cdc-14 spt-16 wdr-20
tat-5 nepr-1 npp-10 lem-2 sep-1 cmd-1 cdc-48.1 mcm-4 rpl-19 rpb-11 let-92 ptr-2 K06A5.2 capg-2 aspm-1 taf-5 npl-4.1 pole-1 his-68 lig-1 npp-3 cyb-1 emb-27 vrk-1 sur-6
F33D11.10 plk-1 cnep-1 cpsf-4 rfc-1 eftu-2 cdc-5L dli-1 zyg-11 cye-1 rnr-1 sqv-5 cdl-1 klp-18 cyb-2.1 lmn-1 ZK688.9 mcm-3 cdc-25.1 lin-5 csg-2 rga-3 pri-2 hmg-3 npr-30
klp-16 dut-1 dyrb-1 rab-11.1 gna-2 mei-1 syx-4 ndc-80 knl-3 spd-5 gpr-1 cpsf-2 F56C11.5 csg-7 mbk-2 T10B5.3 tbg-1 csg-6 dmo-6 npp-20 tac-1 ran-3 cyk-1 K07C11.11 imb-1
rpn-9 sart-3 sas-5 mei-2 npl-4.2 cdc-48.2 cpg-2 such-1 cul-2 icp-1 bir-1 aos-1 cyb-3 npp-4 zyg-8 top-2 ostd-1 capg-1 ruvb-2 rpa-1 ccf-1 rnr-2 hcp-4 puf-6 cin-4
rack-1 cyk-4 rps-7 npp-7 pri-1 ZK1127.5 knl-2 C17G10.13 icd-2 rsa-1 C53H9.2 gpr-2 nud-1 puf-3 rab-5 air-2 ify-1 pygl-1 cTel54X.2 fars-1 lpin-1 bub-1 dhc-1 memi-3 atad-3
npp-6 T24C4.5 mig-22 baf-1 mfap-1 syf-1 npp-11 ribo-1 sqv-2 csg-1 csg-8 mcm-6 21ur-12960 rfc-3 csg-4 dad-1 him-10 M03D4.4 klp-15 cyp-31A2 mcm-7 puf-5 cpg-1 gfat-2 mix-1
npp-2 puf-7 npp-13 ima-2 sds-22 ran-1

Phenotype: nucleus defective early emb
Nucleus is abnormal in the inviable one- to four-cell embryo.
Identifier: WBPhenotype:0001138
Parent terms: is a embryonic cell organization biogenesis variant
Child terms with annotated genes: nuclear position defective early emb (31); nuclear appearance number defective early emb (168); nuclear envelope assembly variant early emb (36); parental chromosome mixing defective (1)
